Organism: Rattus norvegicus
Source: Alliance of Genome Resources disease annotations
Evidence codes: IEA electronic annotation

Associated genes (1):
- B2m (beta-2 microglobulin): implicated via orthology, IEA based on B2M (Hsa)

Disease: immunodeficiency 43
A primary immunodeficiency disease characterized by recurrent infections, reduced serum concentrations of immunoglobulin G and albumin due to rapid degradation of these proteins, abnormal renal or liver function, and excessive gastrointestinal protein that has material basis in homozygous or compound heterozygous mutation in B2M on chromosome 15q21.1.
Identifier: DOID:0111981
Synonyms: B2M deficiency; BETA-2-MICROGLOBULIN DEFICIENCY; hypercatabolic hypoproteinemia; IMD43
Parent terms: is a autosomal recessive disease; is a primary immunodeficiency disease; is a inherited metabolic disorder
